# PD002189

Organism: Homo sapiens
Source: Probes & Drugs

Targets (19):
- MAOA (monoamine oxidase A): biochemical pActivity 4.77
- MAPK1 (mitogen-activated protein kinase 1): biochemical pActivity 5.6
- HPGD (15-hydroxyprostaglandin dehydrogenase): biochemical pActivity 5.5
- RORC (RAR related orphan receptor C): biochemical pActivity 4.72
- ALOX15 (arachidonate 15-lipoxygenase): biochemical pActivity 5.3
- HSD17B10 (hydroxysteroid 17-beta dehydrogenase 10): biochemical pActivity 5.0
- MAPT (microtubule associated protein tau): biochemical pActivity 4.53
- CYP19A1 (cytochrome P450 family 19 subfamily A member 1): biochemical pActivity 4.08
- NTRK2 (neurotrophic receptor tyrosine kinase 2): biochemical pActivity 7.25
- MEN1 (menin 1): biochemical pActivity 4.55
- CYP3A4 (cytochrome P450 family 3 subfamily A member 4): biochemical pActivity 4.4
- TP53 (tumor protein p53): biochemical pActivity 4.9
- MAOB (monoamine oxidase B): biochemical pActivity 4.77
- IKBKB (inhibitor of nuclear factor kappa B kinase subunit beta): biochemical pActivity 5.01
- FBXO3 (F-box protein 3): biochemical pActivity 5.1
- TERT (telomerase reverse transcriptase): cellular pActivity 4.44
- KDM4E (lysine demethylase 4E): biochemical pActivity 5.1
- KMT2A (lysine methyltransferase 2A): biochemical pActivity 4.55
- ALDH1A1 (aldehyde dehydrogenase 1 family member A1): biochemical pActivity 5.4
